Organism: Homo sapiens
Source: Harmonizome dataset GO Biological Process Annotations 2015
Set type: biological process

Genes (72):
AAAS, PLA2G1B, NUP58, PPARD, NUP85, SLC2A10, SLC2A2, G6PC1, NUP214, NUP188, YES1, NUP43, EDN1, AKT1, HK1, STXBP3, NUP54, SLC2A9, HNF1A, SLC2A12, RANBP2, SLC5A2, PPBP, NUP88, SORT1,
NUP205, GCKR, GCK, DRD1, EDNRA, SLC2A14, SLC2A8, KLF15, POM121, HK2, NUP133, NUP37, G6PC2, SORBS1, SLC2A5, RAE1, TSC1, PRKAG3, SLC2A4, NUP62, NUP42, SLC37A4, FABP5, NUP50, SESN2,
NUP98, SEH1L, NUP35, NUP153, SLC5A1, G6PC3, NUP160, SLC2A1, BRAF, NUP210, NUP107, INS, NUP155, RAB4B, HK3, STXBP4, SLC2A3, TSC2, NUP93, TPR, GH1, SLC2A6

Set: glucose transport
The directed movement of the hexose monosaccharide glucose into, out of or within a cell, or between cells, by means of some agent such as a transporter or pore. (Gene Ontology, GO_0015758)
Link: http://amigo.geneontology.org/amigo/term/GO:0015758
